CDCA7L
Homo sapiens, miEAA, miRTarBase mature

microRNAs (3):
- hsa-miR-124-3p
- hsa-miR-375-3p
- hsa-miR-484
